Organism: Homo sapiens
Source: Enrichr library GeDiPNet 2023
Set type: genes associated with a disease
Resource: http://gedipnet.bicnirrh.res.in/

Genes (172):
ACTA2, ADCY3, ADCY7, ADGRL2, AHR, ANKRD30A, ANKRD55, ANO6, ANTXR2, ASAP2, ATG16L1, ATG5, ATXN2, ATXN2L, BACH2, BANK1, BSN, C17orf67, C1orf141, CARD9, CARINH, CAST, CCDC162P, CCR5AS, CD226,
CD40, CD6, CDC37, CDKAL1, CEP43, CLEC16A, CMC1, CPEB4, CRB1, CREM, DAG1, DAP, DELEC1, DENND1B, DNMT3A, ERAP1, ERAP2, ERN1, ETS1, FAM177A1, FCGR2A, FIBP, FNBP1, FNDC3A, FUT2,
GAL3ST2, GATD3, GBA1LP, GCKR, GLYAT, GNA12, GPR35, GPSM1, H2AC9P, H2BC6, HCG9, HDAC7, HHAT, HIPK1, HLA-A, HLA-B, IFIH1, IFNG-AS1, IFNGR2, IGF2-AS, IL10, IL12B, IL18R1, IL19, IL1R1,
IL1R2, IL23R, IL27, IL2RA, IL6R, INAVA, INS-IGF2, IRGM, ITGAL, JAZF1, KEAP1, KIF21B, KSR1, LINC00598, LINC00824, LINC00993, LINC01147, LINC01149, LINC01250, LINC01620, LINC01934, LINC02213, LINC02863, LRRK2, LTBR,
LURAP1L, MEFV, MICA, MST1, MYRF, NDFIP1, NFATC1, NFKB1, NKD1, NOD2, NOS2, NOTCH1, NPEPPS, NR5A2, NRAD1, NXPE1, OSMR, PARK7, PKIG, PLAU, PPP2R3C, PRDM1, PRKCB, PRKCQ, PTGER4,
PTPN2, PTPN22, PUS10, RAVER1, RDX, REL-DT, RIC8B, RMI2, RPS6KB1, RTEL1-TNFRSF6B, RUNX3, SBNO2, SETD1A, SH2B3, SIRAL2, SKAP2, SLC17A2, SLC39A11, SLC9A8, SMAD3, SP140, SPMIP7, STAT3, STK11, SUOX,
TBKBP1, TEX41, THADA, TLR4, TMEM258, TNFAIP3, TNFRSF14, TNFRSF1A, TNFRSF6B, TNFSF15, TNIP1, TRIM31, TSPAN14, TYK2, UBASH3A, UBE2L3, UQCR10, USP8, ZMIZ1, ZNF365, ZNF831, ZPBP2

Gene list: Ankylosing Spondylitis
